Organism: Mus musculus
Source: miEAA, GO Annotations indirect mature

microRNAs (2):
mmu-miR-140-5p, mmu-miR-876-3p

microRNA set: mitotic spindle astral microtubule (GO:0061673)
